carbohydrate metabolic process
Schizosaccharomyces pombe, Gene Ontology annotations

The chemical reactions and pathways involving carbohydrates, any of a group of organic compounds based of the general formula Cx(H2O)y.

Identifier: GO:0005975
Synonyms: carbohydrate metabolism
Parent terms: is a primary metabolic process
Child terms with annotated genes: polysaccharide metabolic process (51); monosaccharide metabolic process (34); hexitol metabolic process (1); glycerol metabolic process (6); glyoxylate cycle (1); oligosaccharide metabolic process (14); carbohydrate biosynthetic process (42); carbohydrate catabolic process (63); carbohydrate phosphorylation (2)
Aspect: biological process
Evidence codes: IBA biological aspect of ancestor; IEA electronic annotation; ISM sequence model

Genes annotated directly (4):
- rpe1 (ribulose phosphate 3-epimerase): involved in, IEA; IBA
- SPOM_SPAC4H3.03C (glucan 1,4-alpha-glucosidase): involved in, IEA; ISM
- pgm1 (phosphoglucomutase): involved in, IEA; IBA
- cit1 (citrate synthase Cit1): involved in, IBA

Genes annotated directly: involved in, IEA (55):
- aah1 (GPI-anchored glycosyl hydrolase family 13 protein)
- aah2 (alpha-amylase 2)
- aah3 (GPI-anchored glycosyl hydrolase family 13 protein)
- agl1 (maltose alpha-glucosidase Agl1)
- ags1 (cell wall alpha-1,3-glucan synthase Ags1)
- ams1 (alpha-mannosidase)
- bgl2 (glucan beta-glucosidase Bgl2)
- cbm1 (cellulose-binding domain-containing protein)
- cda1 (chitin deacetylase Cda1)
- crr1 (glycosyl hydrolase family Crr1)
- cts2 (chitinase)
- dcw1 (mannan endo-1,6-alpha-mannosidase)
- dfg501 (mannan endo-1,6-alpha-mannosidase)
- dfg502 (mannan endo-1,6-alpha-mannosidase)
- exg1 (cell wall glucan 1,6-beta-glucosidase Exg1)
- fba1 (fructose-bisphosphate aldolase Fba1)
- fbp1 (fructose-1,6-bisphosphatase Fbp1)
- gal10 (UDP-glucose 4-epimerase/aldose 1-epimerase Gal10)
- ghs2 (glucosidase)
- gls1 (glucosidase I Gls1)
- gls2 (glucan 1,3-alpha-glucosidase Gls2)
- gpd1 (glycerol-3-phosphate dehydrogenase Gpd1)
- gpd2 (glycerol-3-phosphate dehydrogenase Gpd2)
- gto1 (alpha-glucosidase)
- gto2 (alpha-glucosidase)
- hxk1 (hexokinase 1)
- hxk2 (hexokinase 2)
- idn1 (gluconokinase)
- inv1 (external invertase, beta-fructofuranosidase Inv1)
- inv2 (beta-fructofuranosidase)
- mal1 (maltase alpha-glucosidase Mal1)
- mde5 (alpha-amylase)
- mel1 (melibiase)
- meu17 (glucan-alpha-1,4-glucosidase)
- meu7 (alpha-amylase 4)
- mnl1 (alpha mannosidase Mnl1)
- mns1 (mannosyl-oligosaccharide 1,2-alpha-mannosidase)
- mok11 (cell wall alpha-1,3-glucan synthase Mok11)
- mok12 (spore wall alpha-1,3-glucan synthase Mok12)
- mok13 (cell wall alpha-1,3-glucan synthase Mok13)
- mpi1 (mannose-6-phosphate isomerase)
- mug157 (protein mug157)
- mug191 (alpha-1,6-mannanase)
- ntp1 (alpha,alpha-trehalase Ntp1)
- pgl1 (6-phosphogluconolactonase)
- pgm2 (phosphoglucomutase)
- SPOM_SPAC1296.01C (phosphoacetylglucosamine mutase)
- SPOM_SPAC13C5.05C (N-acetylglucosamine-phosphate mutase)
- SPOM_SPAC23H3.11C (glucosidase)
- SPOM_SPAC27E2.01 (glycosyl hydrolase family 13 protein)
- SPOM_SPBC1683.04 (glycosyl hydrolase family 3)
- SPOM_SPBC24C6.09C (phosphoketolase family protein)
- SPOM_SPCC11E10.09C (alpha-amylase-like protein)
- tal1 (transaldolase)
- xks1 (xylulose kinase)

Further genes annotated to more specific terms (72):
- dhd1 (dihydrodiol dehydrogenase)
- atg12 (autophagy-associated ubiquitin-like modifier Atg12)
- tps1 (alpha,alpha-trehalose-phosphate synthase (UDP-forming))
- psu1 (beta-glucosidase Psu1)
- pgi1 (glucose-6-phosphate isomerase)
- dak2 (dihydroxyacetone kinase Dak2)
- chr4 (SEL1/TPR repeat protein1, 3-beta-glucan synthase regulatory factor Chf3/Chr4)
- atg2 (autophagy-associated protein Atg2)
- eng2 (endo-1,3(4)-beta-glucanase)
- SPOM_SPAC2F3.05C (xylose and arabinose reductase)
- gut2 (glycerol-3-phosphate dehydrogenase Gut2)
- pgk1 (phosphoglycerate kinase Pgk1)
- gcd1 (glucose-6-phosphate 1-dehydrogenase)
- psu2 (beta-glucosidase Psu2)
- pvg5 (Golgi 4,6-pyruvylated galactose (PvGal) residue biosynthesis protein Pvg5)
- SPOM_SPAP32A8.02 (xylose and arabinose reductase)
- mug9 (protein mug9)
- SPOM_SPBC19C7.04C (uncharacterized protein)
- tpi1 (triose-phosphate isomerase Tpi1)
- SPOM_SPAC3C7.13C (glucose-6-phosphate 1-dehydrogenase)
- exg3 (cell wall glucan 1,3-beta-glucosidase Exg3)
- exg2 (glucan glucosidase exg2)
- tdh1 (glyceraldehyde-3-phosphate dehydrogenase Tdh1)
- atg3 (autophagy-associated protein Atg3)
- pvg1 (Golgi pyruvyl transferase Pvg1)
- rbk1 (ribokinase)
- SPOM_SPAC22F8.05 (alpha,alpha-trehalose-phosphate synthase)
- gpm1 (phosphoglycerate mutase Gpm1)
- SPOM_SPAC26F1.07 (NADPH-dependent aldo-keto reductase)
- agn1 (cell wall glucan endo-1,3-alpha-glucosidase Agn1)
- bgs2 (spore wall 1,3-beta-glucan synthase catalytic subunit Bgs2)
- tms1 (hexitol dehydrogenase)
- tpp1 (trehalose-6-phosphate phosphatase Tpp1)
- eng1 (cell septum surface endo-1,3-beta-glucanase Eng1)
- icl1 (isocitrate lyase)
- pyk1 (pyruvate kinase)
- gld1 (glycerol dehydrogenase Gld1)
- gas1 (1,3-beta-glucanosyltransferase Gas1)
- pvg3 (galactosylxylosylprotein 3-beta-galactosyltransferase Pvg1)
- uge1 (UDP-glucose 4-epimerase Uge1)
- gal7 (galactose-1-phosphate uridylyltransferase Gal7)
- fyu1 (UTP-glucose-1-phosphate uridylyltransferase)
- SPOM_SPBC28F2.05C (xylose and arabinose reductase)
- pvg2 (Golgi 4,6-pyruvylated galactose (PvGal) residue biosynthesis protein Pvg2)
- tps2 (trehalose-phosphate synthase Tps2)
- atg1802 (phosphatidylinositol-3,5-bisphosphate binding protein Atg1802)
- gal1 (galactokinase Gal1)
- bgs3 (cell wall 1,3-beta-glucan synthase catalytic subunit Bgs3)
- zwf1 (glucose-6-phosphate 1-dehydrogenase)
- eno102 (enolase)
- smi1 (beta-glucan synthase adaptor protein Smi1)
- SPOM_SPBP23A10.11C (circularly permuted 1,3-beta-glucanase)
- bgs4 (cell wall and secondary septum 1,6 branched 1,3-beta-glucan synthase catalytic subunit Bgs4)
- knh1 (KRE9-like protein)
- pfk1 (6-phosphofructokinase)
- bgs1 (primary septum and spore wall linear 1,3-beta-glucan synthase catalytic subunit Bgs1)
- rki1 (ribose 5-phosphate isomerase)
- dak1 (dihydroxyacetone kinase Dak1)
- mok14 (spore wall alpha-1,4-glucan synthase, meiotic Mok14)
- gas4 (1,3-beta-glucanosyltransferase Gas4)
- gas5 (1,3-beta-glucanosyltransferase Gas5)
- eno101 (enolase)
- pmm1 (phosphomannomutase Pmm1)
- tps3 (alpha,alpha-trehalose-phosphate synthase)
- atg1801 (WD repeat-containing protein Atg1801)
- gpd3 (glyceraldehyde 3-phosphate dehydrogenase Gpd3)
- adg3 (beta-glucosidase Adg3)
- asl1 (O-glucosyl hydrolase Asl1)
- pyr1 (pyruvate carboxylase Pyr1)
- ugp1 (UTP-glucose-1-phosphate uridylyltransferase)
- atg1803 (WD repeat-containing protein Atg1803)
- gas2 (1,3-beta-glucanosyltransferase Gas2)
